CTD Gene-Disease Associations
Organism: Homo sapiens
Source: Harmonizome
Disease-gene interactions from manually curated literature

DYSF (Myopathy, Distal, with Anterior Tibial Onset)
OFC12 (Orofacial Cleft 12)
LEPR (Overweight)
STX11 (Hemophagocytic lymphohistiocytosis, familial, 4)
UBA1 (Arthrogryposis multiplex congenita, distal, X-linked)
GNPTAB (MUCOLIPIDOSIS II ALPHA/BETA)
PFKM (Glycogen Storage Disease Type VII; OMIM mapping confirmed by DO. [SN]. (Human Disease Ontology, DOID_11721))
AKR1D1 (Bile acid synthesis defect, congenital, 2)
PRPH2 (Choroidal Dystrophy, Central Areolar 2)
TTPA (Vitamin E Deficiency)
SGCA (Sarcoglycanopathies)
TSEN34 (Pontocerebellar Hypoplasia Type 2C; NT MGI. (Human Disease Ontology, DOID_0060269))
ADAMTS17 (Weill-Marchesani-Like Syndrome)
IBD7 (Inflammatory Bowel Disease 7)
PTH1R (Failure of Tooth Eruption, Primary)
TBX15 (Pelviscapular dysplasia)
IDDM7 (Diabetes Mellitus, Insulin-Dependent, 7)
EDSS2 (ECTODERMAL DYSPLASIA-SYNDACTYLY SYNDROME 2)
SETBP1 (Leukemia, Myeloid, Chronic, Atypical, BCR-ABL Negative)
SLC4A11 (Corneal dystrophy and perceptive deafness)
POLG, SLC25A4 (Progressive External Ophthalmoplegia with Mitochondrial DNA Deletions, Autosomal Dominant, 1)
HPC6 (Prostate Cancer, Hereditary, 6)
CIB2 (USHER SYNDROME, TYPE IJ)
GGCX (Pseudoxanthoma Elasticum-Like Disorder with Multiple Coagulation Factor Deficiency)
MLPH (Griscelli syndrome type 3)
HCN4 (Sick Sinus Syndrome 2, Autosomal Dominant)
TREX1 (Vasculopathy, Retinal, With Cerebral Leukodystrophy)
LRP5 (Van Buchem disease type 2)
PSAP (Gaucher Disease, Atypical, Due To Saposin C Deficiency)
GLC1I (Glaucoma 1, Open Angle, I)
